PMC8043057 F1
Homo sapiens, Enrichr library PFOCR Pathways 2023

Study: PMC8043057
Set type: genes read from a pathway figure of a published paper
Resource: https://pfocr.wikipathways.org/

Genes (11):
- FLNB (filamin B)
- ADAMTS13 (ADAM metallopeptidase with thrombospondin type 1 motif 13)
- CS (citrate synthase)
- C6 (complement C6)
- C3 (complement C3)
- C9 (complement C9)
- THBD (thrombomodulin)
- TCN1 (transcobalamin 1)
- C5 (complement C5)
- FH (fumarate hydratase)
- C7 (complement C7)
